# PtxS iModulon

Organism: Pseudomonas aeruginosa PAO1
Source: iModulonDB, dataset precise411
Method: independent component analysis of an RNA expression compendium
Expression variance explained: 0.20%

Member genes:
- ptxS (PA2259): transcriptional regulator PtxS [Transcription]
- PA2260: hypothetical protein [Carbohydrate transport and metabolism]
- PA2261: 2-ketogluconate kinase [Carbohydrate transport and metabolism]
- PA2262: 2-ketogluconate transporter [Carbohydrate transport and metabolism]
- PA2263: 2-hydroxyacid dehydrogenase [Energy production and conversion]
- PA2266: cytochrome C [Energy production and conversion]
- PA2321: gluconokinase [Carbohydrate transport and metabolism]

Regulator: GntR or PtxS
Function: 2-ketogluconate metabolism
Category: Carbon Source Utilization
Overlap with the known regulon: precision 100%, recall 64%
